Gene set: VC3(WBbt:0004618)
Species: Caenorhabditis elegans
Database: WormEnrichr library Anatomic Associations WormBase 2018
Set type: genes associated with an anatomical structure

Genes (11):
prkl-1, coq-8, vang-1, lin-11, dsh-1, pag-3, cho-1, vab-7, ptl-1, unc-17, cdh-3
